Organism: Drosophila melanogaster
Source: FlyEnrichr library GO Biological Process GeneRIF
Set type: genes linked to the term through PubMed papers that mention both

Genes (13):
- Adgf-A (Adenosine deaminase-related growth factor A)
- chb (chromosome bows)
- ck (crinkled)
- hh (hedgehog)
- hyd (hyperplastic discs)
- Mondo (mondo)
- msps (mini spindles)
- myo (myoglianin)
- par-1 (par-1)
- sgg (shaggy)
- tau (tau)
- tim (timeless)
- tra2 (transformer 2)

Set: regulation of glycogen metabolic process (GO:0070873)
